# BaeR+CpxR iModulon

Organism: Escherichia coli K-12 MG1655
Source: iModulonDB, dataset precise815
Method: independent component analysis of an RNA expression compendium
Expression variance explained: 0.04%

Member genes:
- mdtJ (b1600): multidrug/spermidine efflux pump membrane subunit MdtJ [Inorganic ion transport and metabolism]
- spy (b1743): ATP-independent periplasmic chaperone [Cell motility]
- mdtA (b2074): multidrug efflux pump membrane fusion protein MdtA [Cell wall/membrane/envelope biogenesis]
- mdtB (b2075): multidrug efflux pump RND permease subunit MdtB [Defense mechanisms]
- mdtC (b2076): multidrug efflux pump RND permease subunit MdtC [Defense mechanisms]
- baeS (b2078): sensory histidine kinase BaeS [Signal transduction mechanisms]
- baeR (b2079): DNA-binding transcriptional activator BaeR [Transcription]
- lysA (b2838): diaminopimelate decarboxylase [Amino acid transport and metabolism]
- cpxR (b3912): DNA-binding transcriptional dual regulator CpxR [Transcription]
- cpxP (b4484): periplasmic protein CpxP [Cell motility]

Regulator: BaeR and CpxR
Category: Membrane Homeostasis
Overlap with the known regulon: precision 60%, recall 75%
